# PMC12211054-spectrum.00100-25-s0002.pdf-44-KLF4_KLF4

Organism: Homo sapiens
Source: Harmonizome dataset Rummagene Transcription Factor Associations 2026
Set type: transcription factor
Association: gene-transcription factor associations from automated text-mining of biomedical literature
Measurement: association by text-mining

Genes (45):
KLF5, KLF6, KLF7, KLF9, KLHDC1, KLHDC10, KLHDC7A, KLHL11, KLHL15, KLHL24, KLHL25, KLHL28, KLHL29, KLHL9, KLRD1, KNG1, KPNA3, KPNA4, KPNA5, KPNA6, KPTN, KRABD4, KRT10, KRT4, KRT7,
KRT73, KRT8, KRT80, KRT81, KRTAP5-10, KRTCAP2, KRTCAP3, KSR1, KSR2, KY, L1CAM, L1TD1, L3HYPDH, LACTB, LACTB2, LAMB1, LAMB2, LAMB4, LAMC1, LAMP1

Study: PMC12211054
